Disease: syndromic X-linked intellectual disability Turner type
Species: Drosophila melanogaster
Database: Alliance of Genome Resources disease annotations
Description: A syndromic X-linked intellectual disability characterized by moderate to severe intellectual deficit in boys and moderate intellectual deficit in girls, macrocephaly, and holoprosencephaly present in some cases that has material basis in mutation in the HUWE1 gene on chromosome Xp11.22.
Identifier: DOID:0060811
Synonyms: Brooks-Wisniewski-Brown syndrome; HUWE1-related condition; JMS; Juberg-Marsidi mental retardation syndrome; Juberg-Marsidi syndrome; mental retardation and macrocephaly syndrome
Parent terms: is a syndromic X-linked intellectual disability; is a X-linked recessive disease; is a syndrome; is a Facies; is a Macrocephaly; is a Growth Disorders; is a Muscle Spasticity
Evidence codes: IEA electronic annotation

Associated genes (1):
- HUWE1 (HECT, UBA and WWE domain containing E3 ubiquitin protein ligase 1): implicated via orthology, IEA based on HUWE1 (Hsa)
